# response to nitric oxide (GO:0071731)

Organism: Homo sapiens
Source: miEAA, GO Annotations indirect mature

microRNAs (37):
- hsa-miR-548n
- hsa-miR-4662a-5p
- hsa-miR-4529-5p
- hsa-miR-3121-3p
- hsa-miR-4790-3p
- hsa-miR-548at-5p
- hsa-miR-296-3p
- hsa-miR-222-3p
- hsa-miR-5692a
- hsa-miR-203a-3p
- hsa-miR-943
- hsa-miR-452-5p
- hsa-miR-889-5p
- hsa-miR-199a-5p
- hsa-miR-224-3p
- hsa-miR-3118
- hsa-miR-548az-5p
- hsa-miR-4676-3p
- hsa-miR-4694-3p
- hsa-miR-335-5p
- hsa-miR-134-5p
- hsa-miR-6882-5p
- hsa-miR-21-5p
- hsa-miR-3201
- hsa-miR-3129-3p
- hsa-miR-1301-3p
- hsa-miR-892c-3p
- hsa-miR-522-3p
- hsa-miR-149-5p
- hsa-miR-4791
- hsa-miR-3187-3p
- hsa-miR-548t-5p
- hsa-miR-9-5p
- hsa-miR-5583-5p
- hsa-let-7a-5p
- hsa-miR-3646
- hsa-miR-148b-3p
